Cucurbit aphid-borne yellows virus: curated Gene Ontology annotations
Source: UniProt-GOA
Evidence codes: IPI physical interaction

protein binding (molecular function, GO:0005515)
- Q65967 (P0): enables, IPI with UniProtKB:Q39255 PMID:16446454; enables, IPI with UniProtKB:Q9FHW7 PMID:16446454
